HIR complex
Saccharomyces cerevisiae S288C, Gene Ontology annotations

A protein complex proposed to be involved in replication-independent nucleosome assembly, by promoting histone deposition onto DNA. For example, in Saccharomyces, the complex contains Hir1p, Hir2p, Hir3p, and Hpc2p.

Identifier: GO:0000417
Synonyms: HIRA complex
Parent terms: is a protein-containing complex
Aspect: cellular component
Evidence codes: IBA biological aspect of ancestor; IDA direct assay; IEA electronic annotation; IPI physical interaction

Genes annotated directly (4):
- HIR1 (Hir1p): part of, IDA PMID:16264190; IPI with HPC2 PMID:16264190; IDA PMID:16303565; IPI PMID:38925115; 2 more
- HIR2 (Hir2p): part of, IDA PMID:16264190; IPI with HIR1 PMID:16264190; IDA PMID:16303565; IPI PMID:38925115; 1 more
- HIR3 (Hir3p): part of, IDA PMID:16264190; IPI with HIR1 PMID:16264190; IDA PMID:16303565; IPI PMID:38925115; 1 more
- HPC2 (Hpc2p): part of, IDA PMID:16264190; IPI with HIR1 PMID:16264190; IDA PMID:16303565; IPI PMID:38925115
